Organism: Homo sapiens
Source: Human Phenotype Ontology gene annotations

Genes with this phenotype in their diseases (3):
- HRAS (HRas proto-oncogene, GTPase): large congenital melanocytic nevus (OMIM:137550); Phakomatosis pigmentokeratotica (ORPHA:2874, very frequent)
- NRAS (NRAS proto-oncogene, GTPase): large congenital melanocytic nevus (OMIM:137550)
- PIGH (phosphatidylinositol glycan anchor biosynthesis class H): glycosylphosphatidylinositol biosynthesis defect 17 (OMIM:618010, 1/2)

Phenotype: Nevus spilus
A tan, regularly bordered patch with darker macules within the lesion.
Identifier: HP:0025510
Synonyms: Speckled lentiginous Nevus
Parent terms: is a Nevus
